Disease: distal arthrogryposis type 7
Species: Saccharomyces cerevisiae S288C
Database: Alliance of Genome Resources disease annotations
Description: A distal arthrogryposis characterized by inability to open the mouth fully and pseudocamptodactyly that has material basis in heterozygous mutation in the MYH8 gene on chromosome 17p13.1.
Identifier: DOID:0111603
Synonyms: DA7; Dutch-Kentucky syndrome; Hecht-Beals syndrome; Hecht Syndrome; inability to completely open mouth and short finger-flexor tendons; trismus-pseudocamptodactyly
Parent terms: is a distal arthrogryposis; is a autosomal dominant disease; is a syndrome; is a Trismus; is a Multiple Abnormalities
Evidence codes: IEA electronic annotation

Associated genes (1):
- MYO1 (myosin 1): implicated via orthology, IEA based on MYH8 (Hsa)
